Organism: Bos taurus
Source: Gene Ontology annotations
Aspect: biological process
Evidence codes: IEA electronic annotation

Genes annotated directly (1):
- IFNLR1 (interferon lambda receptor 1): involved in, IEA

Further genes annotated to more specific terms (22):
- H2AC12 (H2A clustered histone 12)
- A0A3Q1M3R3
- LTF (lactotransferrin)
- PIGR (polymeric immunoglobulin receptor)
- P62808
- H2BC11 (H2B clustered histone 11)
- A0A3Q1M914
- LOC112448555 (eosinophil cationic protein)
- CLDN2 (claudin 2)
- G3N0F3
- H2BC26 (H2B clustered histone 26)
- G3MWH4
- G3N080
- F1MJU1
- ZBTB46 (zinc finger and BTB domain containing 46)
- RNASE2 (ribonuclease A family member 2)
- H2BC12 (H2B clustered histone 12)
- APOA4 (apolipoprotein A4)
- SFTPD (surfactant protein D)
- BPIFB1 (BPI fold containing family B member 1)
- PLA2G1B (phospholipase A2 group IB)
- H2BC15 (H2B clustered histone 15)

GO term: mucosal immune response
An immune response taking place in mucosal tissues, including those of the intestinal tract, nasal and upper respiratory tract, and genital tract.
Identifier: GO:0002385
Parent terms: is a organ or tissue specific immune response
Child terms with annotated genes: innate immune response in mucosa (20); immunoglobulin transcytosis in epithelial cells mediated by polymeric immunoglobulin receptor (1); mucosal tolerance induction (1)
